# Ependymal cell, Nucleus accumbens

Organism: Mus musculus
Source: CellMarker 2.0
Tissue: Nucleus accumbens
Condition: normal

Marker genes (1):
- Drc12 (dynein regulatory complex subunit 12): experiment (PMID 34663959)

Cell Ontology: CL:0000065
Papers: Decoding molecular and cellular heterogeneity of mouse nucleus accumbens. Nature neuroscience 2021 (PMID 34663959)
